# MOLM16 HAEMATOPOIETIC AND LYMPHOID TISSUE

Organism: Homo sapiens
Source: Enrichr library Cancer Cell Line Encyclopedia
Set type: genes highly expressed in a cancer cell line relative to other lines
Resource: https://portals.broadinstitute.org/ccle/home

Genes (342):
STARD8, HSPA12B, PNPLA6, YIPF2, BTRC, LOC731424, ITGAM, SSR4P1, CDC37, SLC16A9, ZNF701, KEL, CKM, ZNF266, LOC100506025, ZNF846, RGS18, XAB2, LOC387723, LMBR1L, ILF3, LRRC70, RILP, UPF1, RASGRP2,
UBXN6, MORC3, PLVAP, ODAD4, CD96, GYPB, JAK3, PPAN, PCAT19, ENPP3, MLC1, HEATR5B, TRAPPC10, NAT8B, LOC100507486, LOC100507039, PPHLN1, KEAP1, GABRA1, FBXL12, CDKN2D, CETP, PKLR, SVOPL, IRX1,
THEMIS2, ZC3HAV1L, CD4, BSDC1, EPOR, PRKN, KLF3-AS1, IL33R, SERPINF1, ZNF562, CLCN4, ADCYAP1, MARCHF8, LPCAT3, DYRK1A, ZNF317, LOC148824, LGALS12, ZKSCAN3, MTSS1, NAA80, GYPA, DCTN5, UBASH3A, HYAL3,
PLAAT5, CYP7A1, GFI1B, LOC100652740, RFX7, EIF3G, MTHFR, DYNLT5, LDB1, VPS50, ZNF564, UBXN10, KLRG1, ESYT1, NTRK1, PLAC4, CTNNBL1, CYYR1, PDE4A, CSF2RB, TUBAL3, ZNF549, HPSE2, CARM1, LRIG2,
SIRAL2, PTGER3, ZNF749, ANKLE1, SLC18A2, PNMT, CFAP210, ITM2A, HTRA4, ZNF461, ADAMTS14, ZNF814, ZNF627, SPN, SCARF1, EPB41, GATA1, ZSCAN22, ALAD, FAM32A, ZNF208, RAVER1, LCA5, ACE2, ZNF557,
FEV, GATD3, LOC728606, PTH2R, PECAM1, DHH, FAM30A, HDAC7, MS4A4A, RNASE1, CARD9, HECTD3, AQP10, ZNF792, RHAG, TUBB1, HBD, ANK1, CYP7B1, ARMC8, MPIG6B, APOL4, NIPSNAP3B, HBB, GPR174,
CA1, KRI1, CR1, PLCH1, KLF1, ZNF568, MYCT1, ICAM5, PIM1, TXN2, DNAAF3, MARCHF2, LOC400680, CRBN, CPA3, ZNF426, MYLK4, CALR3, AMHR2, SPTA1, ITPK1, ERMAP, TSPAN18, SPATA16, MYL4,
CA4, TNFRSF25, FAAP24, PCYT1B, PDE6G, TSPAN32, EPB42, NT5M, ZNF778, NFE2, DNM2, SLC10A4, APOC1, FLACC1, APOE, ECSIT, XIRP2, FREM1, IL5RA, GABPB1, BCORL1, N4BP2L1, KCNH2, ZNF829, ACACB,
SUCNR1, SPAG6, VSTM1, CFP, GYPE, ACP3, LCOR, RFESD, QTRT1, ZNF22-AS1, GATA2, RREB1, XPNPEP1, TIMM29, DNMT1, C11orf21, GATA5, OIT3, PIN1, LOC81691, IL40, RYR3, ERG, NECAB1, PTPN1,
ZNF763, SWSAP1, TMEM91, GAB3, RGS9BP, KXD1, RIPOR3, CBFA2T3, PALB2, GIMAP7, ZNF491, UROD, ABCB11, LOC653739, GBGT1, TPO, FAM124B, ARHGAP6, EYA3, HBG2, FDX2, ANKRD27, BNIP2, DPEP2, RHCE,
STAR, LRRC7, JAK2, RFX2, LOC390940, PABIR3, INSL3, SLC6A19, UBAC1, SLC12A6, ITGA2B, TAL1, LOC100507468, RCL1, LOC100507054, ACP5, ZNF440, LOC100507567, CD36, RAB37, ZNF835, GCSAML, LOC148189, PLA2G6, ANGPTL6,
HDC, PGPEP1, LOC646576, TFR2, CD200R1, LRTM1, CCDC159, ARHGEF18, XK, DSCAM, FAM89A, ZNF425, ALAS2, HESX1, DRC7, ACKR1, GBP4, TYK2, LOC388588, P2RY1, PDZD8, ROPN1L, SHANK3, ANKRD24, ZNF781,
FAM43B, ZNF670, EXOSC8, IKZF5, LOC100505976, ZNF653, HIPK1, ZNF628, MYO1F, CYP2C8, HBBP1, GP1BA, FBXO7, RAB3C, ELOF1, ATP1B2, KCNJ8, LYL1, ICAM4, USP44, PTGDR2, GGTA1P, ZFAND4, PICALM, FCER1G,
MRPL4, RRP1B, AHSP, LOC728485, RAB11B, STAT5A, FCER1A, NXF3, FAM162B, TMEM176B, IRAK3, RBPMS2, STXBP2, ADAM29, STON2, CMTM5, ZNF442
